Organism: Homo sapiens
Source: miEAA, NPInter mature

microRNAs (27):
- hsa-miR-129-5p
- hsa-miR-130a-3p
- hsa-miR-130b-3p
- hsa-miR-132-3p
- hsa-miR-146a-3p
- hsa-miR-146b-5p
- hsa-miR-16-1-3p
- hsa-miR-185-3p
- hsa-miR-19b-1-5p
- hsa-miR-212-5p
- hsa-miR-320b
- hsa-miR-320c
- hsa-miR-320d
- hsa-miR-339-5p
- hsa-miR-370-3p
- hsa-miR-371a-3p
- hsa-miR-423-5p
- hsa-miR-4306
- hsa-miR-4429
- hsa-miR-490-3p
- hsa-miR-493-5p
- hsa-miR-501-3p
- hsa-miR-613
- hsa-miR-668-3p
- hsa-miR-6893-3p
- hsa-miR-7153-5p
- hsa-miR-877-3p

microRNA set: FAM219B
